5'-3' RNA exonuclease activity
Canis lupus familiaris, Gene Ontology annotations

Catalysis of the sequential cleavage of mononucleotides from a free 5' terminus of an RNA molecule.

Identifier: GO:0004534
Synonyms: 5'-3' exoribonuclease activity
Parent terms: is a 5'-3' exonuclease activity; is a RNA exonuclease activity, producing 5'-phosphomonoesters
Aspect: molecular function
Evidence codes: IBA biological aspect of ancestor; IEA electronic annotation

Genes annotated directly (4):
- CPSF3 (cleavage and polyadenylation specific factor 3): enables, IBA; IEA
- XRN1 (5'-3' exoribonuclease 1): enables, IEA
- PLD3 (phospholipase D family member 3): enables, IEA
- XRN2 (5'-3' exoribonuclease 2): enables, IEA; IBA
